Organism: Mus musculus
Source: Rat Genome Database disease ontology annotations
Evidence codes: IMP mutant phenotype; ISO sequence orthology

Genes annotated directly (4):
- Btk (Bruton agammaglobulinemia tyrosine kinase): disease progression, IMP PMID:31247078
- Dnmt1 (DNA methyltransferase 1): ISO PMID:22572543
- Dnmt3a (DNA methyltransferase 3A): ISO PMID:22572543
- Dnmt3b (DNA methyltransferase 3B): ISO PMID:22572543

Disease: endometriosis of uterus
A uterine disease that is characterized by the presence of endometrial tissue grows outside of the endometrium, such as into the myometrium.
Identifier: DOID:288
Synonyms: adenomyosis; endometriosis interna; endometriosis of myometrium; myometrium endometriosis; uterine adenomyosis
Parent terms: is a endometriosis; is a uterine disease
